Term: gastric antrum
Species: Homo sapiens
Database: TISSUES (Jensen lab), knowledge channel; confidence from 1 to 5
Description: The dilated portion of the pyloric part of the stomach, between the body of the stomach and the pyloric canal.
Identifier: BTO:0001732
Parent terms: part of stomach
Aspect: BrendaTissueOBO

Genes annotated directly (1):
- RAB11FIP1 (RAB11 family interacting protein 1): confidence 4, UniProtKB-RC
